Structure: nervous system (part 1 of 3)
Species: Caenorhabditis elegans
Database: Alliance of Genome Resources curated wild-type expression
Description: Complement of nervous tissue (neurones, nerves, receptors and support cells) serving to detect, relay and coordinate information about an animal's internal and external environments and to initiate and integrate its effector responses and activities.
Identifier: WBbt:0005735
Parent terms: is a Organ system
Child terms with annotated genes: neuron (3372); ganglion (2214); pharyngeal nervous system (349); somatic nervous system (1656); accessory cell (191)
Further genes annotated only to more specific terms: 2283

Genes expressed here (1308):
- aagr-3: (Nematoda Life Stage, in situ reporter) PMID:15338614
- aak-2: (newly molted young adult hermaphrodite Ce, in situ reporter) PMID:30277819; (Nematoda Life Stage, in situ reporter) PMID:19052547; 2 more
- aakg-1: (Nematoda Life Stage, in situ reporter) PMID:15338614
- aat-1: (Nematoda Life Stage, in situ reporter) PMID:15338614
- abce-1: (Nematoda Life Stage, in situ reporter) PMID:15338614
- abch-1: (Nematoda Life Stage, in situ reporter) PMID:15338614
- abt-4: (Nematoda Life Stage, in situ reporter) PMID:15338614
- abts-1: (Nematoda Life Stage, in situ reporter) PMID:15338614
- abts-4 (Anion exchange protein): (Nematoda Life Stage, in situ reporter) PMID:15338614
- acbp-6: (Nematoda Life Stage, in situ reporter) PMID:21539519; (Nematoda Life Stage, in situ reporter) PMID:15338614
- acdh-11: (Nematoda Life Stage, in situ reporter) PMID:15338614
- acdh-3 (Short/branched chain specific acyl-CoA dehydrogenase, mitochondrial): (Nematoda Life Stage, in situ reporter) PMID:15338614
- acds-10: (Nematoda Life Stage, in situ reporter) PMID:15338614
- acl-8: (Nematoda Life Stage, in situ reporter) PMID:15338614
- acr-5: (Nematoda Life Stage, in situ reporter) PMID:15338614
- acs-19: (Nematoda Life Stage, in situ reporter) PMID:15338614
- act-3: (Nematoda Life Stage, in situ reporter) PMID:15338614
- adah-1: (Nematoda Life Stage, in situ reporter) PMID:15338614
- add-1: (Nematoda Life Stage, in situ reporter) PMID:15338614; (Nematoda Life Stage, in situ reporter) PMID:22307086
- adr-1: (Nematoda Life Stage, in situ reporter) PMID:12426375; (Nematoda Life Stage, in situ reporter) PMID:32314960
- adss-1: (Nematoda Life Stage, in situ reporter) PMID:15338614
- aex-2: (Nematoda Life Stage, in situ reporter) PMID:35748387
- age-1: (Nematoda Life Stage, in situ reporter) PMID:15338614
- agr-1 (Agrin): (Nematoda Life Stage, in situ reporter) PMID:15338614
- ags-3: (Nematoda Life Stage, in situ reporter) PMID:15338614
- aha-1: (L4 larva Ce, in situ reporter) PMID:22901814
- akir-1: (Nematoda Life Stage, in situ reporter) PMID:15338614
- aldo-1: (Nematoda Life Stage, in situ reporter) PMID:15338614
- alg-1: (Nematoda Life Stage, in situ reporter) PMID:15338614
- algn-5: (Nematoda Life Stage, in situ reporter) PMID:15338614
- alh-1 (Aldehyde dehydrogenase domain-containing protein;aldehyde dehydrogenase (NAD(+))): (Nematoda Life Stage, in situ reporter) PMID:15338614
- alh-10: (Nematoda Life Stage, in situ reporter) PMID:15338614
- alh-7: (Nematoda Life Stage, in situ reporter) PMID:15338614
- alp-1: (Nematoda Life Stage, in situ reporter) PMID:15338614
- aly-2: (L2 larva Ce, in situ reporter) PMID:22901814
- ama-1: (L4 larva Ce, in situ reporter) PMID:22901814
- aman-1: (Nematoda Life Stage, in situ reporter) PMID:15338614
- aman-2 (Alpha-mannosidase): (Nematoda Life Stage, in situ reporter) PMID:15338614
- ampd-1: (Nematoda Life Stage, in situ reporter) PMID:15338614
- amph-1: (Nematoda Life Stage, in situ reporter) PMID:15338614
- amt-3: (Nematoda Life Stage, in situ reporter) PMID:15338614
- anat-1: (Nematoda Life Stage, in situ reporter) PMID:15338614
- anoh-2 (Anoctamin): (Nematoda Life Stage, in situ reporter) PMID:15338614
- anp-1: (Nematoda Life Stage, in situ reporter) PMID:15338614
- ant-1.4: (Nematoda Life Stage, in situ reporter) PMID:15338614
- apa-2: (Nematoda Life Stage, in situ reporter) PMID:23482940
- apb-1: (Nematoda Life Stage, in situ reporter) PMID:15338614
- apb-3: (Nematoda Life Stage, in situ reporter) PMID:15338614
- apm-3: (Nematoda Life Stage, in situ reporter) PMID:15338614
- appg-1: (Nematoda Life Stage, in situ reporter) PMID:15338614
- arf-1: (Nematoda Life Stage, in situ reporter) PMID:15338614
- ari-1.1: (Nematoda Life Stage, in situ reporter) PMID:15338614
- ari-1.4: (Nematoda Life Stage, in situ reporter) PMID:15338614
- arl-1: (Nematoda Life Stage, in situ reporter) PMID:15338614
- arl-13: (Nematoda Life Stage, in situ reporter) PMID:15338614
- arl-6: (Nematoda Life Stage, in situ reporter) PMID:15338614
- arl-8: (Nematoda Life Stage, in situ reporter) PMID:15338614
- arr-1: (Nematoda Life Stage, in situ reporter) PMID:15338614; (Nematoda Life Stage, in situ reporter) PMID:15878875
- arrd-17 (Arrestin domain-containing protein 17): (Nematoda Life Stage, in situ reporter) PMID:22300764
- asd-1: (Nematoda Life Stage, in situ reporter) PMID:17923701
- asm-1: (Nematoda Life Stage, in situ reporter) PMID:15338614
- asna-1: (Nematoda Life Stage, in situ reporter) PMID:15338614
- asp-18: (Nematoda Life Stage, in situ reporter) PMID:15338614
- atg-18: (Nematoda Life Stage, in situ reporter) PMID:15338614
- atg-2: (Nematoda Life Stage, in situ reporter) PMID:15338614
- atg-4.1: (Nematoda Life Stage, in situ reporter) PMID:15338614
- atgl-1: (Nematoda Life Stage, in situ reporter) PMID:15338614
- atp-2: (Nematoda Life Stage, in situ reporter) PMID:15338614
- atp-3: (Nematoda Life Stage, in situ reporter) PMID:15338614
- B0228.7: (Nematoda Life Stage, in situ reporter) PMID:15338614
- B0272.3: (Nematoda Life Stage, in situ reporter) PMID:15338614
- B0285.3: (Nematoda Life Stage, in situ reporter) PMID:15338614
- bath-42: (Nematoda Life Stage, in situ reporter) PMID:15338614
- baz-2: (Nematoda Life Stage, in situ reporter) PMID:32103178
- bbs-1: (Nematoda Life Stage, in situ reporter) PMID:15338614
- bbs-2: (Nematoda Life Stage, in situ reporter) PMID:15338614
- bbs-5 (BBSome complex member bbs-5): (Nematoda Life Stage, in situ reporter) PMID:15338614
- bbs-8: (Nematoda Life Stage, in situ reporter) PMID:15338614
- bcat-1: (Nematoda Life Stage, in situ reporter) PMID:15338614
- bec-1: (Nematoda Life Stage, in situ reporter) PMID:15338614; (Nematoda Life Stage, in situ reporter) PMID:12958363
- ben-1: (Nematoda Life Stage, in situ reporter) PMID:26291158
- best-13: (Nematoda Life Stage, in situ reporter) PMID:15338614
- best-24: (Nematoda Life Stage, in situ reporter) PMID:15338614
- blos-1: (Nematoda Life Stage, in situ reporter) PMID:17244357
- bltp-2: (Nematoda Life Stage, in situ reporter) PMID:15338614
- bltp-3B: (Nematoda Life Stage, in situ reporter) PMID:15338614
- bpnt-1: (Nematoda Life Stage, in situ reporter) PMID:15338614
- bre-1: (Nematoda Life Stage, in situ reporter) PMID:15338614
- bris-1: (Nematoda Life Stage, in situ reporter) PMID:15338614
- btbd-10: (Nematoda Life Stage, in situ reporter) PMID:15338614
- bug-1: (Nematoda Life Stage, in situ reporter) PMID:15338614
- C01F1.6: (Nematoda Life Stage, in situ reporter) PMID:15338614
- C01G10.7: (Nematoda Life Stage, in situ reporter) PMID:15338614
- C01H6.4 (Flavin-containing monooxygenase): (Nematoda Life Stage, in situ reporter) PMID:15338614
- C02F12.5: (Nematoda Life Stage, in situ reporter) PMID:15338614
- C03A3.2: (Nematoda Life Stage, in situ reporter) PMID:15338614
- C04B4.2: (Nematoda Life Stage, in situ reporter) PMID:15338614
- C05C8.1: (Nematoda Life Stage, in situ reporter) PMID:15338614
- C08B6.8: (Nematoda Life Stage, in situ reporter) PMID:15338614
- C08F11.1 (DUF4919 domain-containing protein): (Nematoda Life Stage, in situ reporter) PMID:15338614
- C09E9.1 (30S ribosomal protein S15;DNA_pol_B_exo1 domain-containing protein;Transposase;uncharacterized protein): (Nematoda Life Stage, in situ reporter) PMID:15338614
- C11D2.4: (Nematoda Life Stage, in situ reporter) PMID:15338614
- C13F10.7: (Nematoda Life Stage, in situ reporter) PMID:15338614
- C16C10.1: (Nematoda Life Stage, in situ reporter) PMID:15338614
- C16C10.4: (Nematoda Life Stage, in situ reporter) PMID:15338614
- C16E9.2: (Nematoda Life Stage, in situ reporter) PMID:30401764
- C17G10.1: (Nematoda Life Stage, in situ reporter) PMID:15338614
- C17H11.6: (Nematoda Life Stage, in situ reporter) PMID:15338614
- C18F10.2 (WSN domain-containing protein): (Nematoda Life Stage, in situ reporter) PMID:15338614
- C18F10.7: (Nematoda Life Stage, in situ reporter) PMID:15338614
- C23G10.10: (Nematoda Life Stage, in situ reporter) PMID:15338614
- C23H4.6: (Nematoda Life Stage, in situ reporter) PMID:15338614
- C25E10.12: (Nematoda Life Stage, in situ reporter) PMID:15338614
- C27C12.4: (Nematoda Life Stage, in situ reporter) PMID:15338614
- C29A12.1: (L1 larva Ce, in situ reporter) PMID:22901814
- C29H12.2: (Nematoda Life Stage, in situ reporter) PMID:15338614
- C30F12.2: (Nematoda Life Stage, in situ reporter) PMID:15338614
- C32F10.8: (Nematoda Life Stage, in situ reporter) PMID:15338614
- C35D10.12: (Nematoda Life Stage, in situ reporter) PMID:15338614
- C36E8.4: (Nematoda Life Stage, in situ reporter) PMID:15338614
- C37C3.2: (Nematoda Life Stage, in situ reporter) PMID:15338614
- C38H2.2: (Nematoda Life Stage, in situ reporter) PMID:15338614
- C39D10.5: (Nematoda Life Stage, in situ reporter) PMID:19875417
- C39F7.1: (Nematoda Life Stage, in situ reporter) PMID:15338614
- C50C3.5: (Nematoda Life Stage, in situ reporter) PMID:15338614
- C50D2.2: (Nematoda Life Stage, in situ reporter) PMID:15338614
- C54D10.10: (Nematoda Life Stage, in situ reporter) PMID:15338614
- C55H1.1: (Nematoda Life Stage, in situ reporter) PMID:15338614
- C56G2.4: (Nematoda Life Stage, in situ reporter) PMID:15338614
- C56G2.9: (Nematoda Life Stage, in situ reporter) PMID:15338614
- cah-6: (Nematoda Life Stage, in situ reporter) PMID:22245567
- cam-1: (Nematoda Life Stage, in situ reporter) PMID:10476968
- cap-1: (Nematoda Life Stage, in situ reporter) PMID:15338614
- cash-1: (Nematoda Life Stage, in situ reporter) PMID:15338614
- casy-1 (Calsyntenin C-terminal domain-containing protein;Secreted calsyntenin-1): (Nematoda Life Stage, in situ reporter) PMID:15338614
- cat-1: (Nematoda Life Stage, immunohistochemistry) PMID:9870940
- catp-8: (Nematoda Life Stage, expression assay) PMID:32905774
- cav-1: (Nematoda Life Stage, immunohistochemistry) PMID:10559886
- cav-2: (Nematoda Life Stage, in situ reporter) PMID:15338614
- cbp-1: (Nematoda Life Stage, in situ reporter) PMID:31419472; (Nematoda Life Stage, in situ reporter) PMID:15338614
- cbpl-1 (Cortactin-binding protein-2 N-terminal domain-containing protein): (Nematoda Life Stage, in situ reporter) PMID:15338614
- cca-1: (Nematoda Life Stage, in situ reporter) PMID:15338614
- ccdc-47 (PAT complex subunit CCDC47): (Nematoda Life Stage, in situ reporter) PMID:15338614
- ccdc-55: (Nematoda Life Stage, in situ reporter) PMID:15338614
- ccm-3: (Nematoda Life Stage, in situ reporter) PMID:15338614
- ccpp-6: (Nematoda Life Stage, in situ reporter) PMID:15338614
- cct-1: (Nematoda Life Stage, in situ reporter) PMID:15338614
- cct-2: (Nematoda Life Stage, in situ reporter) PMID:15338614
- cct-4: (Nematoda Life Stage, in situ reporter) PMID:15338614
- cct-7 (T-complex protein 1 subunit eta): (Nematoda Life Stage, in situ reporter) PMID:15338614
- cdc-25.2: (Nematoda Life Stage, in situ reporter) PMID:27923661; (Nematoda Life Stage, in situ reporter) PMID:15338614
- cdc-42: (larva Ce, in situ reporter) PMID:32101740; (adult Ce, in situ reporter) PMID:32101740
- cdc-73: (Nematoda Life Stage, in situ reporter) PMID:15338614
- cdgs-1 (Phosphatidate cytidylyltransferase): (Nematoda Life Stage, in situ reporter) PMID:15338614
- cdh-4: (Nematoda Life Stage, in situ reporter) PMID:15338614
- cdk-12: (Nematoda Life Stage, in situ reporter) PMID:15338614
- cdr-2: (Nematoda Life Stage, in situ reporter) PMID:15338614
- ced-12: (Nematoda Life Stage, in situ reporter) PMID:15338614
- ced-4: (Nematoda Life Stage, in situ reporter) PMID:15338614
- ceh-16: (Nematoda Life Stage, in situ reporter) PMID:15338614
- ceh-23: (Nematoda Life Stage, in situ reporter) PMID:15338614
- ceh-27: (Nematoda Life Stage, in situ reporter) PMID:15338614
- ceh-28: (Nematoda Life Stage, in situ reporter) PMID:15338614
- ceh-31: (Nematoda Life Stage, in situ reporter) PMID:15338614
- ceh-44: (Nematoda Life Stage, in situ reporter) PMID:15338614
- ceh-48: (Nematoda Life Stage, in situ reporter) PMID:15338614; (Nematoda Life Stage, in situ reporter) PMID:33378642
- ceh-5: (Nematoda Life Stage, in situ reporter) PMID:15338614
- ceh-51: (Nematoda Life Stage, in situ reporter) PMID:15338614
- ceh-53: (Nematoda Life Stage, in situ reporter) PMID:15338614
- ceh-57: (Nematoda Life Stage, in situ reporter) PMID:15338614
- ceh-62: (Nematoda Life Stage, in situ reporter) PMID:15338614
- ceh-74: (Nematoda Life Stage, in situ reporter) PMID:15338614
- ceh-81: (Nematoda Life Stage, in situ reporter) PMID:15338614
- ceh-88: (Nematoda Life Stage, in situ reporter) PMID:15338614
- ceh-91: (Nematoda Life Stage, in situ reporter) PMID:15338614
- cel-1: (Nematoda Life Stage, in situ reporter) PMID:15338614
- cerk-1: (Nematoda Life Stage, in situ reporter) PMID:15338614
- cest-31: (Nematoda Life Stage, in situ reporter) PMID:15338614
- cex-1: (Nematoda Life Stage, in situ reporter) PMID:15338614
- cex-2: (Nematoda Life Stage, in situ reporter) PMID:15338614
- cfh-1: (Nematoda Life Stage, in situ reporter) PMID:15338614
- cfz-2: (Nematoda Life Stage, in situ reporter) PMID:29962933
- che-7: (Nematoda Life Stage, in situ reporter) PMID:31917862
- chin-1: (Nematoda Life Stage, in situ reporter) PMID:15338614
- chn-1: (Nematoda Life Stage, in situ reporter) PMID:15135044
- cids-1: (Nematoda Life Stage, in situ reporter) PMID:15338614
- cki-1 (Cyclin-dependent kinase inhibitor 1): (Nematoda Life Stage, in situ reporter) PMID:12885569
- cla-1: (Nematoda Life Stage, in situ reporter) PMID:29160205
- clec-52: (Nematoda Life Stage, in situ reporter) PMID:15338614
- clh-6 (Chloride channel protein): (Nematoda Life Stage, in situ reporter) PMID:15338614
- clic-1: (Nematoda Life Stage, in situ reporter) PMID:15338614
- cln-3.2: (Nematoda Life Stage, in situ reporter) PMID:15338614
- clp-1: (Nematoda Life Stage, in situ reporter) PMID:15338614
- clp-9: (Nematoda Life Stage, in situ reporter) PMID:15338614
- cls-1: (Nematoda Life Stage, in situ reporter) PMID:15338614
- cmk-1: (Nematoda Life Stage, in situ reporter) PMID:15338614; (Nematoda Life Stage, in situ reporter) PMID:25467982
- cnb-1: (Nematoda Life Stage, in situ reporter) PMID:15338614
- cni-1: (Nematoda Life Stage, in situ reporter) PMID:24094107
- cnnm-3: (Nematoda Life Stage, in situ reporter) PMID:15338614
- cnx-1: (Nematoda Life Stage, in situ reporter) PMID:15338614
- col-89: (Nematoda Life Stage, in situ reporter) PMID:15338614
- copd-1: (Nematoda Life Stage, in situ reporter) PMID:15338614
- cox-11: (Nematoda Life Stage, in situ reporter) PMID:15338614
- cpna-2: (Nematoda Life Stage, in situ reporter) PMID:15338614
- cpx-1: (Nematoda Life Stage, in situ reporter) PMID:21215631
- crh-2 (CREB homolog crh-2): (Nematoda Life Stage, in situ reporter) PMID:15338614
- crim-1: (Nematoda Life Stage, in situ reporter) PMID:15338614
- ctbp-1: (adult Ce, in situ reporter) PMID:25456848; (larva Ce, in situ reporter) PMID:25456848; 2 more
- cts-1: (Nematoda Life Stage, in situ reporter) PMID:15338614
- ctsa-1.1: (Nematoda Life Stage, in situ reporter) PMID:15338614
- cul-5: (Nematoda Life Stage, in situ reporter) PMID:15338614
- cwc-15: (Nematoda Life Stage, in situ reporter) PMID:15338614
- cyc-2.1: (Nematoda Life Stage, in situ reporter) PMID:23804750
- cye-1: (Nematoda Life Stage, in situ reporter) PMID:15338614
- cyk-4: (Nematoda Life Stage, in situ reporter) PMID:15338614
- cylc-2: (Nematoda Life Stage, in situ reporter) PMID:19875417
- cyp-14A3: (Nematoda Life Stage, in situ reporter) PMID:15338614
- cyp-29A2: (Nematoda Life Stage, in situ reporter) PMID:15338614
- cyp-37A1: (Nematoda Life Stage, in situ reporter) PMID:15338614
- D2007.2: (Nematoda Life Stage, in situ reporter) PMID:15338614
- D2096.11: (Nematoda Life Stage, in situ reporter) PMID:15338614
- daf-12: (L2 larva Ce, in situ reporter) PMID:22901814
- daf-15: (Nematoda Life Stage, in situ reporter) PMID:15253933
- daf-2 (Insulin-like receptor subunit beta;Protein kinase domain-containing protein;receptor protein-tyrosine kinase): (adult Ce, expression assay) PMID:32096469; (Nematoda Life Stage, in situ reporter) PMID:15338614; 4 more
- daf-31: (Nematoda Life Stage, in situ reporter) PMID:15338614
- daf-41: (Nematoda Life Stage, in situ reporter) PMID:15338614
- dao-3: (Nematoda Life Stage, in situ reporter) PMID:15338614
- dao-5: (Nematoda Life Stage, in situ reporter) PMID:15338614
- dbl-1 (Protein dbl-1): (Nematoda Life Stage, in situ reporter) PMID:23019581
- dcap-1: (Nematoda Life Stage, in situ reporter) PMID:15338614
- ddr-1: (Nematoda Life Stage, in situ reporter) PMID:23147028
- ddr-2: (Nematoda Life Stage, in situ reporter) PMID:15338614
- ddx-17: (Nematoda Life Stage, in situ reporter) PMID:15338614
- del-1: (Nematoda Life Stage, in situ reporter) PMID:15338614
- denn-4: (Nematoda Life Stage, in situ reporter) PMID:15338614
- depd-5: (Nematoda Life Stage, in situ reporter) PMID:15338614
- dgk-1 (Diacylglycerol kinase): (Nematoda Life Stage, in situ reporter) PMID:15338614
- dgk-3 (putative diacylglycerol kinase 3): (Nematoda Life Stage, in situ reporter) PMID:15338614
- dgk-4: (Nematoda Life Stage, in situ reporter) PMID:15338614
- dgtr-1: (Nematoda Life Stage, in situ reporter) PMID:15338614
- dhc-1: (Nematoda Life Stage, in situ reporter) PMID:15338614
- dhc-4: (Nematoda Life Stage, in situ reporter) PMID:15338614
- dhhc-4 (DHHC-types zinc finger protein;Palmitoyltransferase;Zinc finger DHHC domain-containing protein 4): (Nematoda Life Stage, in situ reporter) PMID:15338614
- dhhc-6: (Nematoda Life Stage, in situ reporter) PMID:15338614
- dhs-9: (Nematoda Life Stage, in situ reporter) PMID:15338614
- did-2: (Nematoda Life Stage, in situ reporter) PMID:15338614
- dis-3: (Nematoda Life Stage, in situ reporter) PMID:15338614
- djr-1.2: (Nematoda Life Stage, in situ reporter) PMID:15338614
- dlat-1: (Nematoda Life Stage, in situ reporter) PMID:15338614
- dlc-1: (Nematoda Life Stage, in situ reporter) PMID:15338614
- dmd-5: (Nematoda Life Stage, in situ reporter) PMID:15338614
- dnc-5: (Nematoda Life Stage, in situ reporter) PMID:15338614
- dnj-11: (Nematoda Life Stage, in situ reporter) PMID:15338614
- dnj-4: (Nematoda Life Stage, in situ reporter) PMID:15338614
- dnj-9: (Nematoda Life Stage, in situ reporter) PMID:15338614
- dock-11: (Nematoda Life Stage, in situ reporter) PMID:15338614
- dog-1: (Nematoda Life Stage, in situ reporter) PMID:15338614
- dop-4: (Nematoda Life Stage, in situ reporter) PMID:15338614
- dop-6: (Nematoda Life Stage, in situ reporter) PMID:15338614
- dre-1: (Nematoda Life Stage, in situ reporter) PMID:15338614
- drn-1: (Nematoda Life Stage, in situ reporter) PMID:15338614
- dsc-1: (Nematoda Life Stage, in situ reporter) PMID:19875417; (Nematoda Life Stage, in situ reporter) PMID:15338614
- dsh-1: (Nematoda Life Stage, in situ reporter) PMID:15338614
- dsh-2: (Nematoda Life Stage, in situ reporter) PMID:15338614
- dve-1 (Homeobox protein dve-1): (Nematoda Life Stage, in situ reporter) PMID:15338614
- dyf-11: (Nematoda Life Stage, in situ reporter) PMID:15338614
- dyf-17: (Nematoda Life Stage, in situ reporter) PMID:21740898
- dyf-18: (Nematoda Life Stage, in situ reporter) PMID:21740898; (Nematoda Life Stage, in situ reporter) PMID:15338614
- dyf-2: (Nematoda Life Stage, in situ reporter) PMID:15338614
- dyf-3: (Nematoda Life Stage, in situ reporter) PMID:15338614
- dyf-5: (Nematoda Life Stage, in situ reporter) PMID:15338614
- dyf-7: (Nematoda Life Stage, in situ reporter) PMID:15338614
- dylt-2: (Nematoda Life Stage, in situ reporter) PMID:15338614
- dyn-1: (Nematoda Life Stage, in situ reporter) PMID:15338614
- dys-1: (Nematoda Life Stage, in situ reporter) PMID:15338614
- E02D9.1: (Nematoda Life Stage, in situ reporter) PMID:15338614
- eak-7: (Nematoda Life Stage, in situ reporter) PMID:15338614; (Nematoda Life Stage, in situ reporter) PMID:20620993
- eat-17: (Nematoda Life Stage, in situ reporter) PMID:15338614
- eat-4 (Major facilitator superfamily (MFS) profile domain-containing protein;putative vesicular glutamate transporter eat-4): (Nematoda Life Stage, in situ reporter) PMID:15338614
- ebax-1 (SWIM-type domain-containing protein): (Nematoda Life Stage, in situ reporter) PMID:24012004
- ebp-2: (larva Ce, in situ reporter) PMID:20226563; (adult Ce, in situ reporter) PMID:20226563
- ech-1.2: (Nematoda Life Stage, in situ reporter) PMID:15338614
- efhd-1: (Nematoda Life Stage, in situ reporter) PMID:15338614
- EGAP5.1: (Nematoda Life Stage, in situ reporter) PMID:19875417
- EGAP798.1: (Nematoda Life Stage, in situ reporter) PMID:15338614
- egl-18: (Nematoda Life Stage, in situ reporter) PMID:11532911
- egl-19: (Nematoda Life Stage, in situ reporter) PMID:15338614
- egl-2: (Nematoda Life Stage, in situ reporter) PMID:15338614
- egl-21: (Nematoda Life Stage, in situ reporter) PMID:26291158
- egl-27: (L3 larva Ce, in situ reporter) PMID:22901814
- egl-3: (Nematoda Life Stage, in situ reporter) PMID:26291158; (Nematoda Life Stage, in situ reporter) PMID:15338614
- egl-8: (Nematoda Life Stage, in situ reporter) PMID:15958491
- egli-1: (Nematoda Life Stage, in situ reporter) PMID:15338614
- egrh-1: (Nematoda Life Stage, immunohistochemistry) PMID:20736289
- ehs-1: (Nematoda Life Stage, in situ reporter) PMID:26291158
- eif-1: (Nematoda Life Stage, in situ reporter) PMID:15338614
- eif-1.A: (Nematoda Life Stage, in situ reporter) PMID:15338614
- eif-2A: (Nematoda Life Stage, in situ reporter) PMID:15338614
- eif-2Bepsilon (Translation initiation factor eIF2B subunit epsilon): (Nematoda Life Stage, in situ reporter) PMID:15338614
- eif-2gamma: (Nematoda Life Stage, in situ reporter) PMID:15338614
- eif-3.B (Eukaryotic translation initiation factor 3 subunit B): (Nematoda Life Stage, in situ reporter) PMID:15338614
- eif-3.E: (Nematoda Life Stage, in situ reporter) PMID:15338614
- eif-3.H: (Nematoda Life Stage, in situ reporter) PMID:15338614
- eif-3.L: (Nematoda Life Stage, in situ reporter) PMID:15338614
- eif-6: (Nematoda Life Stage, in situ reporter) PMID:15338614
- elks-1: (Nematoda Life Stage, immunohistochemistry) PMID:15976086
- elt-6: (Nematoda Life Stage, in situ reporter) PMID:11532911
- emb-5 (Suppressor of Ty 6 homolog): (Nematoda Life Stage, in situ reporter) PMID:15338614
- emr-1: (Nematoda Life Stage, in situ reporter) PMID:15338614
- emre-1: (Nematoda Life Stage, in situ reporter) PMID:15338614
- enol-1 (Enolase): (Nematoda Life Stage, in situ reporter) PMID:15338614
- enu-3.1: (Nematoda Life Stage, in situ reporter) PMID:21295567
- eor-1: (L3 larva Ce, in situ reporter) PMID:22901814
- epg-6: (Nematoda Life Stage, in situ reporter) PMID:15338614
- epn-1: (Nematoda Life Stage, in situ reporter) PMID:15338614
- eps-8: (Nematoda Life Stage, in situ reporter) PMID:15338614
- ept-1: (Nematoda Life Stage, in situ reporter) PMID:15338614
- erd-2.1: (Nematoda Life Stage, in situ reporter) PMID:15338614
- erfa-3: (Nematoda Life Stage, in situ reporter) PMID:15338614
- ergi-1: (Nematoda Life Stage, in situ reporter) PMID:15338614
- erm-1: (Nematoda Life Stage, in situ reporter) PMID:15338614
- erp-44.1: (Nematoda Life Stage, in situ reporter) PMID:15338614
- esyt-2: (Nematoda Life Stage, in situ reporter) PMID:30461420
- ets-5: (Nematoda Life Stage, in situ reporter) PMID:30890567
- exc-6: (Nematoda Life Stage, in situ reporter) PMID:15338614
- exos-1: (Nematoda Life Stage, in situ reporter) PMID:15338614
- F01D4.5: (Nematoda Life Stage, in situ reporter) PMID:31043480
- F08G12.1: (Nematoda Life Stage, in situ reporter) PMID:15338614
- F09G2.8 (putative phospholipase D F09G2.8): (Nematoda Life Stage, in situ reporter) PMID:15338614
- F10E7.5: (Nematoda Life Stage, in situ reporter) PMID:15338614
- F10E9.11 (rRNA-processing protein FYV7): (Nematoda Life Stage, in situ reporter) PMID:15338614
- F13B12.1 (IWS1-like protein): (Nematoda Life Stage, in situ reporter) PMID:15338614
- F13E6.1: (Nematoda Life Stage, in situ reporter) PMID:15338614
- F13H10.1: (Nematoda Life Stage, in situ reporter) PMID:15338614
- F16A11.1 (RING finger and SPRY domain-containing protein 1): (Nematoda Life Stage, in situ reporter) PMID:15338614
- F16B12.6: (L2 larva Ce, in situ reporter) PMID:22901814
- F20H11.4: (Nematoda Life Stage, in situ reporter) PMID:15338614
- F21G4.1: (Nematoda Life Stage, in situ reporter) PMID:15338614
- F22B7.3: (Nematoda Life Stage, in situ reporter) PMID:19875417
- F25B5.6: (Nematoda Life Stage, in situ reporter) PMID:15338614
- F26A1.7 (Membrane transporter protein): (Nematoda Life Stage, in situ reporter) PMID:15338614
- F26A1.8: (Nematoda Life Stage, in situ reporter) PMID:15338614
- F26F4.6: (Nematoda Life Stage, in situ reporter) PMID:15338614
- F28A10.1: (Nematoda Life Stage, in situ reporter) PMID:15338614
- F28F5.6 (uncharacterized protein): (Nematoda Life Stage, in situ reporter) PMID:15338614
- F33H2.3: (Nematoda Life Stage, in situ reporter) PMID:15338614
- F34H10.4: (Nematoda Life Stage, in situ reporter) PMID:15338614
- F35A5.8: (Nematoda Life Stage, in situ reporter) PMID:15338614
- F35D11.3: (Nematoda Life Stage, in situ reporter) PMID:15338614
- F36D4.5: (Nematoda Life Stage, in situ reporter) PMID:15338614
- F37A4.6: (Nematoda Life Stage, in situ reporter) PMID:15338614
- F37H8.5: (Nematoda Life Stage, in situ reporter) PMID:15338614
- F38A1.8: (Nematoda Life Stage, in situ reporter) PMID:15338614
- F38A5.2: (Nematoda Life Stage, in situ reporter) PMID:15338614
- F38E9.1: (Nematoda Life Stage, in situ reporter) PMID:15338614
- F40F8.1: (Nematoda Life Stage, in situ reporter) PMID:15338614
- F41E7.9: (Nematoda Life Stage, in situ reporter) PMID:15338614
- F45F2.9: (Nematoda Life Stage, in situ reporter) PMID:15338614
- F47D12.6: (Nematoda Life Stage, in situ reporter) PMID:15338614
- F49C12.11: (Nematoda Life Stage, in situ reporter) PMID:15338614
- F53B1.2: (Nematoda Life Stage, in situ reporter) PMID:15338614
- F53C11.5: (Nematoda Life Stage, in situ reporter) PMID:15338614
- F53E4.1: (Nematoda Life Stage, in situ reporter) PMID:15338614
- F54G2.1: (Nematoda Life Stage, in situ reporter) PMID:15338614
- F56C9.10 (BCAS3 WD40 domain-containing protein): (Nematoda Life Stage, in situ reporter) PMID:15338614
- F58B3.4: (Nematoda Life Stage, in situ reporter) PMID:15338614
- fat-2: (Nematoda Life Stage, in situ reporter) PMID:15338614
- fath-1 (Fatty acid 2-hydroxylase): (Nematoda Life Stage, in situ reporter) PMID:15338614
- fax-1: (Nematoda Life Stage, in situ reporter) PMID:15338614
- fbl-1: (Nematoda Life Stage, in situ reporter) PMID:15338614
- fbxa-57: (Nematoda Life Stage, in situ reporter) PMID:15338614
- fdx-2: (Nematoda Life Stage, in situ reporter) PMID:15338614
- fkb-6: (Nematoda Life Stage, in situ reporter) PMID:15338614
- flcn-1: (Nematoda Life Stage, in situ reporter) PMID:23566034
- fln-1: (Nematoda Life Stage, in situ reporter) PMID:15338614
- flp-18: (Nematoda Life Stage, in situ reporter) PMID:15338614
- flp-21: (Nematoda Life Stage, in situ reporter) PMID:15338614
- flp-5: (Nematoda Life Stage, in situ reporter) PMID:15338614
- fmi-1: (Nematoda Life Stage, in situ reporter) PMID:22442082; (all stages Ce, in situ reporter) PMID:32631831
- fmo-4 (Flavin-containing monooxygenase): (Nematoda Life Stage, in situ reporter) PMID:15338614
- frl-1: (Nematoda Life Stage, in situ reporter) PMID:15338614
- frm-2: (Nematoda Life Stage, in situ reporter) PMID:15338614
- frm-4: (Nematoda Life Stage, in situ reporter) PMID:15338614
- frm-8: (Nematoda Life Stage, in situ reporter) PMID:15338614
- fubl-1: (Nematoda Life Stage, in situ reporter) PMID:15338614
- fzo-1: (Nematoda Life Stage, in situ reporter) PMID:15338614
- gale-1: (Nematoda Life Stage, in situ reporter) PMID:15338614
- gas-1: (Nematoda Life Stage, in situ reporter) PMID:11278828
- gbb-1 (G-protein coupled receptors family 3 profile domain-containing protein;Gamma-aminobutyric acid type B receptor subunit 1): (Nematoda Life Stage, in situ reporter) PMID:18614679
- gcc-1: (Nematoda Life Stage, in situ reporter) PMID:15338614
- gcy-13: (Nematoda Life Stage, in situ reporter) PMID:19875417; (Nematoda Life Stage, in situ reporter) PMID:33378642
- gcy-18: (Nematoda Life Stage, in situ reporter) PMID:15338614
- gcy-19: (Nematoda Life Stage, in situ reporter) PMID:19875417
- gcy-5: (Nematoda Life Stage, in situ reporter) PMID:15338614
- gda-2: (Nematoda Life Stage, in situ reporter) PMID:15338614
- gfat-1 (glutamine--fructose-6-phosphate transaminase (isomerizing)): (Nematoda Life Stage, in situ reporter) PMID:15338614
- ggtb-1: (Nematoda Life Stage, in situ reporter) PMID:15338614
- gid-1: (Nematoda Life Stage, in situ reporter) PMID:15338614
- gid-8: (Nematoda Life Stage, in situ reporter) PMID:15338614
- gip-2: (Nematoda Life Stage, expression assay) PMID:30254025
- gipc-2 (PDZ domain-containing protein): (Nematoda Life Stage, in situ reporter) PMID:15338614
- git-1: (Nematoda Life Stage, in situ reporter) PMID:15338614
- glb-18: (Nematoda Life Stage, in situ reporter) PMID:15338614
- glc-3: (Nematoda Life Stage, in situ reporter) PMID:15338614
- glc-4: (Nematoda Life Stage, in situ reporter) PMID:15338614
- gldi-7: (Nematoda Life Stage, in situ reporter) PMID:15338614
- glo-4: (Nematoda Life Stage, in situ reporter) PMID:17698012
- glod-4: (Nematoda Life Stage, in situ reporter) PMID:15338614
- glrx-21: (Nematoda Life Stage, in situ reporter) PMID:15338614
- gly-12: (Nematoda Life Stage, in situ reporter) PMID:15338614
- gna-1: (Nematoda Life Stage, in situ reporter) PMID:15338614
- goa-1: (adult Ce, in situ reporter) PMID:31776761; (Nematoda Life Stage, immunohistochemistry) PMID:11102364
- gon-1: (Nematoda Life Stage, in situ reporter) PMID:15338614
- got-1.2 (Aspartate aminotransferase, cytoplasmic): (Nematoda Life Stage, in situ reporter) PMID:15338614
- gpa-10: (Nematoda Life Stage, in situ reporter) PMID:15338614
- gpa-6: (Nematoda Life Stage, in situ reporter) PMID:15338614
- gpa-7: (Nematoda Life Stage, in situ reporter) PMID:15338614
- gpa-8: (Nematoda Life Stage, in situ reporter) PMID:15338614
- gpc-1: (Nematoda Life Stage, in situ reporter) PMID:15338614
- gpd-2: (Nematoda Life Stage, in situ reporter) PMID:15338614
- gpdh-2: (Nematoda Life Stage, in situ reporter) PMID:15338614
- gpi-1: (Nematoda Life Stage, in situ reporter) PMID:15338614
- gpx-1: (Nematoda Life Stage, in situ reporter) PMID:15338614
- gpx-6: (Nematoda Life Stage, in situ reporter) PMID:15338614
- grd-16: (Nematoda Life Stage, in situ reporter) PMID:15338614
- grd-6: (Nematoda Life Stage, in situ reporter) PMID:15338614
- grd-8: (Nematoda Life Stage, in situ reporter) PMID:15338614
- grl-1: (Nematoda Life Stage, in situ reporter) PMID:15338614
- grl-2: (Nematoda Life Stage, in situ reporter) PMID:15338614
- grl-25: (Nematoda Life Stage, in situ reporter) PMID:15338614
- grl-29 (Ground-like domain-containing protein): (Nematoda Life Stage, in situ reporter) PMID:15338614
- grl-3: (Nematoda Life Stage, in situ reporter) PMID:15338614
- grl-4: (Nematoda Life Stage, in situ reporter) PMID:15338614
- grl-6: (Nematoda Life Stage, in situ reporter) PMID:15338614
- grl-8 (Ground-like domain-containing protein): (Nematoda Life Stage, in situ reporter) PMID:15338614
